# Dand5 (DAN domain family member 5, BMP antagonist)

Organism: Mus musculus
Source: TFLink, small- and large-scale evidence

Targets (278):
Abca1, Abcb1a, Abcc1, Abcc6, Acaca, Acsbg1, Acsl4, Acss1, Acta2, Adcy4, Adcyap1r1, Agt, Ahr, Aldh3a1, Alox5, Alox8, Aplp1, Apoe, App, Ar, Asah1, Ascl2, Atp12a, Atxn3, Bace1,
Bach1, Bfsp1, Bglap, Bglap2, Bhlhe40, Bmal1, Bmp2, Bmp4, Bmp7, Brip1, Bsg, Bsx, Btk, Cadm1, Ccl2, Ccna1, Ccnd1, Ccnd2, Ccnd3, Cd14, Cd1d2, Cd55, Cd79a, Cdh5, Cdk5r1,
Cdk5r2, Cdk6, Cdkn1a, Cdkn1c, Cdkn2c, Cdkn2d, Cebpa, Cebpd, Cend1, Ces1d, Ces2c, Cirbp, Cldn19, Col1a1, Col1a2, Col2a1, Col5a1, Cops5, Cox17, Cox4i1, Csf1, Csf1r, Csf2, Csrp2, Ctse,
Cxadr, Cyp11a1, Dand5, Dck, Dmd, Dnm1, Dnmt1, Ecm1, Egfr, Egr1, Epas1, Epor, Esrra, Ets1, Fabp6, Fasl, Fbln1, Fmr1, Fos, Gabra6, Gfap, Gfpt2, Ghr, Gpc4, Gstk1,
Hba-x, Hdac7, Heca, Hgf, Hinfp, Hmga1, Hmga2, Hmgcl, Hmgcr, Hspa1b, Htr1a, Icam1, Ifitm5, Igfbp3, Il10, Il2, Il5ra, Il6, Insr, Irs1, Itga5, Itga6, Ivl, Jak3, Jun,
Jund, Kcna5, Kcnn3, Kctd13, Kdm5a, Kit, Klf16, Krt5, Lama1, Lgals1, Lhcgr, Lhx4, Lipe, Lmna, Loricrin, Lpl, Ltf, Mapk1, Mbp, Me1, Mertk, Met, Mfn2, Mgarp, Mgp,
Mgst1, Mif, Mmp2, Mmp28, Mmp9, Mrc1, Mta2, Muc5ac, Myb, Myc, Myh11, Naa16, Nanog, Nanos3, Napepld, Nat2, Ndrg1, Nectin2, Nes, Nf1, Nfatc1, Ngb, Ngfr, Nkx2-1, Nos3,
Notch1, Npr1, Nr1h2, Nr1h3, Nr4a3, Nr5a1, Nrgn, Nrp1, Oprd1, Oprk1, Oprm1, Parg, Parp1, Pcyt1a, Pde6a, Pde6b, Pemt, Pgr, Phgdh, Pkd1, Plaat3, Plaat5, Plaur, Pld2, Pou5f1,
Ppm1a, Prdx5, Prdx6, Prkar2b, Prkra, Proc, Ptdss1, Ptges2, Ptgs1, Ptgs2, Rac2, Ren1, Rest, Rho, Rhox5, Riox2, Rnf141, Rnls, Runx2, Scarb1, Sct, Sell, Serpine1, Setdb1, Sftpb,
Sh3gl1, Sirt1, Skil, Slc11a1, Slc25a4, Slc2a1, Slc2a3, Slc2a4, Slc38a1, Slc3a2, Slc5a1, Slc5a2, Slc7a5, Slc9a2, Sltm, Smad7, Smarcc1, Socs3, Sod2, Sod3, Sp1, Sp4, Sparc, Src, Srebf1,
St8sia1, Star, Sult1a1, Syn2, Tal1, Tec, Tert, Tesc, Tfap2c, Tgfbr2, Tgm1, Thra, Timp3, Tlr2, Tnf, Tnfaip3, Tnfsf11, Tnk1, Tpt1, Trf, Tspo, Txlng, Tyms, Ucp2, Ucp3,
Vegfa, Wnt9a, Zbtb14
